Organism: Homo sapiens
Source: Alliance of Genome Resources disease annotations
Evidence codes: IEP expression pattern

Associated genes (2):
- KDR (kinase insert domain receptor): marker, IEP PMID:26498950
- PTGS1 (prostaglandin-endoperoxide synthase 1): marker, IEP PMID:26498950

Further genes annotated to more specific terms (3):
UCHL1, MTUS1, MIR155

Disease: salivary gland carcinoma
A salivary gland cancer that has material basis in epithelial cells.
Identifier: DOID:0050904
Parent terms: is a carcinoma; is a salivary gland cancer
Child terms with annotated genes: salivary gland adenoid cystic carcinoma (3)
